Organism: Homo sapiens
Source: Rat Genome Database disease ontology annotations
Evidence codes: IAGP association of genotype and phenotype

Genes annotated directly (1):
- ORC6 (origin recognition complex subunit 6): IAGP from ClinVar; IAGP from OMIM; IAGP from ClinVar PMID:17576681; 3 more

Disease: Meier-Gorlin syndrome 3
A Meier-Gorlin syndrome that has material basis in homozygous or compound heterozygous mutation in the ORC6 gene on chromosome 16q11.
Identifier: DOID:0080514
Synonyms: MGORS3; ORC6-RELATED CONDITION
Parent terms: is a autosomal recessive disease; is a Meier-Gorlin syndrome
